# GO Biological Process 2013

Organism: Homo sapiens
Source: Enrichr library Enrichr Libraries Most Popular Genes
Set type: genes that appear most often in gene set libraries or data types
Resource: http://amp.pharm.mssm.edu/Enrichr

Genes (107):
ABCA1 ABCG1 ACVRL1 ADAM17 ADAM9 ADORA2A AGT AGTR1 AGTR2 AKT1 ANG APOA1 APOA2 APOA4 APOE AZU1 BAX BCL10 BCL2 BCL3 BRCA1 C5AR1 CALCA CALR CAV1
CCL2 CD24 CDH13 CDKN2A CHRNA7 CRIPTO CXCR4 DAXX DNAJA3 DRD2 DRD3 DRD4 EDN1 EDN2 EDN3 EGFR ENG EREG F2 F2R FGF2 FLNA FOXP3 GH1 GHR
GHRL GRM4 HMOX1 HSPD1 IFNG IGF1 IGF1R IL10 IL12A IL1B IL31RA IL6 IL6R IL6ST INHBA INS INSR IRAK1 IRAK3 LIF MALT1 MAP3K20 MEN1 MUL1 NEDD4
NF1 NLRP3 NRG1 PDGFB PLA2G1B PLCE1 PLEK PML PPARG PPP2CA PPP2R1A PROK2 RELA RIPK1 SAA1 SHC1 SMAD3 SMAD7 TAF9 TAOK2 TERF1 TGFB1 TGFB2 TGFB3 TGFBR1
TGFBR2 THBS1 TNF TP53 TPM1 TRIM16 UBE2N
